Organism: Homo sapiens
Source: ChEA3 tissue library, osteoblast
Content: genes co-expressed with the factor in samples of this tissue

Co-expressed genes (299):
JAG1, NOTCH3, STK32B, ARSJ, CD93, HSPA8P4, ENPEP, NFATC2, CREB3L1, COL5A3, CDR2L, CDR1, JADE3, EMILIN2, PKP1, PDE3A, CAP1, SLC12A6, FAM27E3, DIP2C, LRRC8A, ZNF532, POLR3D, C3orf70, E2F3,
PRMT2IP, CD276, TAFA5, SH3PXD2B, TAGLN, WSB2, CHSY3, HMGN1P13, PCYT1A, CTD-2367A17.1, SNAI2, MTMR2, HYOU1, SLC38A12, ADGRL3, ACTN1, HES1, ACTR3, TPM4, KIT, MYL9, EDA, PREB, OSTF1, ACTA2,
MEX3B, BX842568.2, NPTN, AC093724.2, FITM2, PUM3, BICD2, ARHGAP42, OLFM2, HEYL, CGREF1, LASP1, ARHGAP24, ARCN1, CALM1, SLCO1C1, VASP, KCTD15, MSN, RSU1, ENTPD7, RIPK4, LINC02693, RP11-95M15.2, SLC27A4,
ZBED4, TUBB2A, SLC30A3, CDYL2, DSP, PVR, ABC13-47488600E17.1, RP11-989E6.13, YWHAH, SRPRB, WDR1, FOXC2, SDC2, TLN1, HHIP, UBASH3B, MAMLD1, H1-9P, CCNJL, XYLT1, TRAM1L1, EN1, SMURF1, LSM11, H3P6,
GRIK2, RPSAP70, MINAR1, GAREM2, NPAS4, PIGW, SLC25A15, RRBP1, ARPC5, ATP2B2, NID2, GRB10, PJA1, TDG, PLEKHB2, TMTC2, SLC1A4, TFCP2, AC108463.2, TRIM5, FKBP14, REM1, MMP16, RP11-12A20.4, OTUD7A,
YRDC, DAPK3, PLBD1, INHBA, UBE3C, ARPC2, YIF1B, RTL3, BEND3, RP11-73M18.2, SPARC, PLOD3, DSTN, LPCAT4, WNK3, APBA1, MSRB3, IL4R, ANXA6, ALDH1A3, KCTD10, SACS, B3GLCT, KITLG, BEND3P3,
SLC35C1, RNF216, KCNQ5, ACTR2, PCSK7, GRPR, NUDT10, ENAH, RP11-343C2.11, CBL, SLC18A2, ID4, CCNYL1, CORO1C, ANKRD52, PRKAR2A, ELOVL1, PYGB, STK39, PIGM, CHMP7, ADAMTS2, DDX21, PDCD11, SEC24D,
AKAP1, AGK, FLNA, BNIP3P17, ZNF275, TPM1, C5orf24, MTMR9, EIF4G1, CCIN, ARL8A, LYVE1, AMMECR1, FERMT2, FSCN1, DLAT, SLC25A13, OSBPL6, LIMD1, ARF4, ULBP2, CRACR2A, ERFE, DEUP1, GNPNAT1,
YWHAG, SELENOS, FCRLB, SNRPCP13, HNRNPCP1, FAM27B, RIOX2, BX842568.4, CCNJ, PPM1AP1, CTC-429P9.4, TMEM268, HEY2, ACAN, PEG3, KCNMB1, NFYA, SEPTIN5, DACT1, ADAM19, NTN4, SERPINH1, TNMD, PLS3, SLC25A1P5,
GNA11, NDEL1, RASIP1, PPP1R18, RIT1, FCRLA, FMNL3, KCTD5, DYRK2, SRP54, RP11-119D9.4, SOAT1, TGFB1I1, ELN, XK, SNAPC2, SLC7A1, MCAM, C17orf100, STT3A, KRT18P51, PRPS1P2, ZSCAN12P1, KCNE4, MYH9,
TSLIG3A, TNPO3, FHL3, RNF216P1, SPRYD3, PYCR1, RP11-529K1.3, MICALL1, PLEKHO1, TAF5L, POLR1G, PMM2, RNF152, FGFRL1, AKT3, FBXL22, KCNG1, NREP, FAM106C, C11orf24, ANKRD11, MEF2C, UGDH, HTR1B, SASH1,
CUL1, GLIPR2, THSD4, PHLDA2, RP11-693N9.2, RP11-187C18.3, CRYAB, CNTN6, RP11-49K24.6, CKAP4, AC027682.1, GPAT4, CAMSAP1, BZW1P2, EPPK1, TPPP3, AMOTL1, SLC39A7, AC006116.27, DDAH1, ASS1P12, STMP1, SRSF9P1, OPCML

Transcription factor: ZNF469 (zinc finger protein 469)
